positive regulation of antigen receptor-mediated signaling pathway
Homo sapiens, Gene Ontology annotations

Any process that activates or increases the frequency, rate or extent of signaling pathways initiated by the cross-linking of an antigen receptor on a B- or T cell.

Identifier: GO:0050857
Synonyms: positive regulation of antigen receptor mediated signalling pathway; up regulation of antigen receptor-mediated signaling pathway; up-regulation of antigen receptor-mediated signaling pathway; upregulation of antigen receptor-mediated signaling pathway
Parent terms: is a positive regulation of signal transduction; is a positive regulation of immune response; is a regulation of antigen receptor-mediated signaling pathway
Regulates: positively regulates antigen receptor-mediated signaling pathway
Child terms with annotated genes: positive regulation of B cell receptor signaling pathway (7); positive regulation of T cell receptor signaling pathway (18)
Aspect: biological process
Evidence codes: IEA electronic annotation; ISS sequence or structural similarity

Genes annotated directly (1):
- PTPRC (protein tyrosine phosphatase receptor type C): involved in, ISS; IEA

Further genes annotated to more specific terms (24):
PRKCH, TRAT1, CD81, KCNN4, LCK, PRKD2, CARD11, TESPA1, NECTIN2, FOXP1, UBR2, STAP1, CD86, CD226, NFAM1, BCL10, RAB29, CD80, CCR7, TAOK3, MIR19A, MIR18A, IKBKG, CD28
